GO term: pyruvate kinase activity
Species: Xenopus laevis
Database: Gene Ontology annotations
Description: Catalysis of the reaction: ADP + H+ + phosphoenolpyruvate = ATP + pyruvate.
Identifier: GO:0004743
Parent terms: is a phosphotransferase activity, alcohol group as acceptor
Aspect: molecular function
Evidence codes: IEA electronic annotation

Genes annotated directly: enables, IEA (4):
- pklr.L (pyruvate kinase L/R L homeolog)
- pkm.L (pyruvate kinase M1/2 L homeolog)
- pklr.S (pyruvate kinase L/R S homeolog)
- pkm.S (pyruvate kinase M1/2 S homeolog)
